Organism: Homo sapiens
Source: Probes & Drugs

Targets (4):
- GAA (alpha glucosidase): biochemical pActivity 4.6
- FBXO3 (F-box protein 3): biochemical pActivity 4.75
- FFP: biochemical pActivity 4.5
- TDP1 (tyrosyl-DNA phosphodiesterase 1): biochemical pActivity 5.4

Compound: MAREIN
